Organism: Canis lupus familiaris
Source: Gene Ontology annotations
Aspect: biological process
Evidence codes: IEA electronic annotation; ISS sequence or structural similarity

Genes annotated directly (1):
- DUOX1 (dual oxidase 1): involved in, ISS; IEA

Genes annotated directly: involved in, IEA (5):
- MMRN2 (multimerin 2)
- EMILIN2 (elastin microfibril interfacer 2)
- HAVCR2 (hepatitis A virus cellular receptor 2)
- NLRP10 (NLR family pyrin domain containing 10)
- EMILIN1 (elastin microfibril interfacer 1)

Further genes annotated to more specific terms (1):
KLK7

GO term: positive regulation of defense response to bacterium
Any process that activates or increases the frequency, rate or extent of defense response to bacterium.
Identifier: GO:1900426
Synonyms: activation of defence response to bacteria; activation of defence response to bacterium; activation of defense response to bacteria; positive regulation of defence response to bacteria; positive regulation of defence response to bacterium; positive regulation of defense response to bacteria
Parent terms: is a positive regulation of response to biotic stimulus; is a positive regulation of defense response; is a positive regulation of response to external stimulus; is a regulation of defense response to bacterium
Regulates: positively regulates defense response to bacterium
Child terms with annotated genes: positive regulation of antibacterial peptide production (1)
